Organism: Drosophila melanogaster
Source: ChIP-Atlas target genes
Method: ChIP-seq peaks within 1 kb of the transcription start site, averaged over public experiments; at most 1,000 genes are listed

Genes ranked by mean peak score (999):
ORY, ctrip, fkh, CG12679, tutl, SdhAL, Gnpnat, Scsalpha2, Dys, sisA, CG13713, Rgl, uif, Desat1, CG46427, CG17207, RpL40, CG3702, CG44439, pcs, Inx2, gt, yki, Gpat4, wntD,
ArfGAP1, siz, CG43072, CG18063, CG30015, flr, CG10222, Ac78C, bard, bnk, zen, Taf4, retn, CG8773, toc, CG32037, east, PIG-K, SoYb, Ndf, Mad, CG31875, shn, brwl, CG16813,
brk, Pdk1, Dfd, Brd, CG13711, Pzl, Pngl, mtd, CG18540, nab, Mco1, CG2201, Lk6, Rtnl1, olf413, CheA84a, Cortactin, AnxB9, CG43131, Nek2, pyr, ph-d, SkpA, Hmt4-20, CG13428,
CG13427, CG15480, kra, SecS, drm, CG11050, Acer, His4:CG33909, His4:CG33905, His4:CG33903, His4:CG33901, His4:CG33889, His4:CG33887, His4:CG33885, His4:CG33883, His4:CG31611, His3:CG33866, His3:CG33863, His3:CG33860, His3:CG33857, His3:CG33854, His3:CG33851, His3:CG33848, His3:CG33845, His3:CG33842,
His3:CG33839, His3:CG33836, His3:CG33833, His3:CG33830, His3:CG33827, His3:CG33824, His3:CG33821, His3:CG33818, His3:CG33815, His3:CG33812, His3:CG33809, His3:CG33806, His3:CG33803, His3:CG31613, His2B:CG33904, His2B:CG33898, His2B:CG33896, His2B:CG33894, His2B:CG33892, His2B:CG33890, His2B:CG33868, Nurf-38, CG11414, danr, CG2812,
CG44838, Kank, CG32982, mute, Ufm1, mas, pzg, CG12974, 18w, Sema2b, RanGAP, Hs2st, CG33777, H15, MESR3, IFT46, HmgD, CG30403, CG43725, shot, sdt, CG43394, CG42763, Spec2, RpL13A,
Dph4, Rfx, CG4702, CG40228, CG16815, CG14478, ftz, nullo, dpr4, Caf1-180, CG13917, klhl10, heph, HP6, dpr5, CG8312, CG5273, CG42268, His2A:CG33865, His2A:CG33862, His2A:CG33850, His2A:CG33847, His2A:CG33844, His2A:CG33841, His2A:CG33838,
His2A:CG33835, His2A:CG33832, nerfin-1, sc, His2B:CG33910, His2B:CG33908, His2B:CG33906, His2B:CG33902, His2B:CG33900, His2B:CG33888, His2B:CG33886, His2B:CG33884, His2B:CG33880, His2B:CG33878, His2B:CG33870, His2B:CG17949, Ir68a, CG15625, jar, hb, Acp26Ab, His2A:CG33829, His2A:CG33826, His2A:CG33823, His2A:CG33820,
His2A:CG33817, His2A:CG33814, His2A:CG33808, His2A:CG31618, Polr2C, GatC, PolG2, Pex19, Gdi, CG33298, CG14427, Acsl, sm, gprs, CG7881, Alk, egr, RhoGEF3, CG1324, run, homer, SecCl, Liprin-alpha, CG1958, sli,
zfh2, kek5, CG6424, CG46315, kis, rdog, His4:CG33869, CG4020, CG11523, Sac1, Psf1, insv, Elba2, CAH7, CG2915, tll, tei, His4:CG33881, His4:CG33879, His4:CG33877, CG2162, nero, CG1910, Xrp1, Gp150,
His3.3B, CG42680, CG34266, BNIP3, Abcd3, tld, pbl, His4:CG33899, His4:CG33897, His4:CG33895, His4:CG33893, His4:CG33891, l(3)neo38, His4:CG33875, His4:CG33873, His4:CG33871, Reph, hbn, ZnT63C, mRNA-cap, cic, MFS16, Dph1, CG12402, Ama,
dpp, veil, His4:CG33907, CtBP, wake, lawc, Psc, kay, disco-r, grnd, CG10283, CG13921, l(2)10685, DIP-eta, CycT, ebd1, MFS14, scw, lov, CG12730, PolZ2, Gli, CG34386, CG2926, mRpL48,
CG17660, SKIP, Kr, btl, Gsc, ogre, bou, sprt, fs(1)h, S6KL, Obp99b, CG43759, CG43184, fmt, cas, Pepck2, E(spl)malpha-BFM, Mabi, smo, CG17078, stau, myo, mars, ey, Vha55,
HIP-R, CG1504, CG13506, CG15696, Nepl7, CG1835, wmd, CG7920, CG3529, CG15482, LeuRS-m, Dhc64C, Ccdc85, insb, CG14506, Inx3, kuk, spri, koko, Wdr37, CG7611, CG15059, Qsox1, CG4676, CG15876,
Ubc10, Hipk, CG5033, CG13712, Elba1, CG12115, CG12057, nmo, Pten, Pop4, Kah, Ac3, Nin, sv, alpha-Man-Ia, Usp10, Lgr4, CG2909, Csp, whd, qsm, Rab2, Mob4, SteXh:CG42398, rdx,
dar1, Kpc1, CG42542, Best1, 14-3-3zeta, NAT1, phtm, E(spl)m4-BFM, dally, Ndae1, CG13700, promL, grh, ZnT77C, Sgsh, RanBPM, HDAC4, ebd2, CG18596, CG14891, CG18418, zen2, Svil, Myo10A, Miga,
Lmx1a, Lamp1, Eip63E, Cyp4g15, drn, CG42671, CG1440, CG9168, nocte, CG2889, term, sala, pHCl-1, mam, bif, Mcr, Cnot4, CG7884, CG1271, Ack, RpS30, CG8654, CG42762, asp, CG32813,
CG15233, mthl14, PAN3, Hdc, GAA1, CG8036, CG3655, CG2059, CG1677, btsz, mamo, CREG, tow, tin, msopa, milt, kdn, caup, Tnpo, Sf3b6, Glut4EF, Dhod, CG9775, CG9328, Tti1,
Sys1, halo, Sema1b, HPS4, ND-20L, Sema1a, Men-b, Pino, kmr, Tlk, Lar, GstD11, CG46244, CG10035, klg, CG14797, Atg17, psidin, jet, gdl-ORF39, gdl, dup, Z600, SRPK, PIG-L,
Lsm12a, Jon25Biii, CkIalpha, Chrac-16, CG7841, ph-p, apt, GstS1, mus312, mrva, CG42307, BobA, lobo, CG13653, pnr, dib, akirin, Nepl12, CG9733, Dhc1, CG7546, CG7271, CG5731, CG5727, ath,
CG13177, CG11629, Aldh-III, E(spl)m7-HLH, ed, bbg, chn, CG4455, zip, blot, Sry-alpha, sktl, Tbh, daw, U2af38, Tret1-1, Su(z)12, Stip1, Srp14, Rad23, Pfdn6, ND-15, EloB, CG42748, Pus10,
CG3436, CG34008, CG11382, CG10853, tou, CG6329, CG5194, TwdlM, SNCF, CG14111, grn, Mgtor, CG14492, su(Hw), so, dia, bin3, amn, Vhl, S, Polr2I, Rhau, PH4alphaEFB, CG9067, CG5895,
CG42716, CG42538, CG32457, Ypel, CG13716, CG12065, B4, CG15478, CG45544, Btk, inaE, Wnt10, SP1173, Mes2, Corin, CG8519, CG46433, CG42662, CG32486, CG43163, CG34117, ftz-f1, Nrt, CG45045, wech,
tup, pod1, dnt, Lasp, Dab, CG43954, vex, nub, CG31606, Hmx, tna, Ppa, I-2, CG6696, chic, Alh, tacc, sqd, sdk, foi, cv, ckn, bnb, aPKC, PGAP1,
CG10939, Amun, slp1, Ndfip, Krn, eEF1alpha2, CG9837, E(spl)m8-HLH, yellow-e3, slbo, ago, RpS2, Pak, Larp4B, CSN3, CG8768, CG8066, CG8034, CG31313, CG15715, CG11456, Pgk, CG14968, Dsp1, CG43203,
pyd, stg, Stacl, CG3349, CG30472, nesd, mRpL19, Vinc, Taf13, Helz, peo, CG18265, CG17019, CG14915, CG12744, CG12133, CRMP, svp, CG44037, sky, hydra, fax, CG43739, sll, brat,
CG34224, CG13217, wrd, wat, sro, spen, jing, geko, bi, TTLL4A, Rbf2, Ptp99A, Drak, CG32856, CG32026, CG14442, CG12986, CG12420, cad, CG14926, CG44038, p115, ND-MNLL, CG45089, CG43245,
COX7AL2, zld, TwdlB, bark, ast, ImpE1, psq, lig, fz4, dunk, dnr1, cin, Spt3, Ran, Lcp1, IP3K1, Doc1, DCAF12, CG8003, CG42376, CG32066, CG17977, pelo, hoip, esg,
numb, ato, Rx, Dic3, CG11018, strat, out, mtsh, htk, fru, bgm, bchs, Tim17a2, Sf3a2, Sec23, SLIRP2, Rab5, Prosalpha5, ND-30, Mkk4, MTA1-like, Dap160, CG7120, CG42588, CG33293,
CG16959, CG15812, CG15728, CG14185, Axud1, Art2, Iris, CG4577, Doc3, eIF3f2, CG18132, link, CG11700, bab1, Jheh2, CG5103, CG11825, CG14505, shg, rictor, qua, lilli, lbk, dock, cv-2,
cpa, chif, ac, Top1, Syx6, Kap-alpha1, Hrb87F, Dyrk2, Dad1, CG9084, CG6362, Hyls1, CG3862, CG31809, CG2811, CG14104, CG13384, CG10731, B52, AP-1gamma, stg1, hfp, eEF1beta, Sox102F, Pvf3,
Psa, Prosbeta2R1, Nlg4, CG6426, CG3793, CG15236, His1:CG33813, His1:CG31617, CycE, put, His4r, trh, skd, mura, mth, miple2, lin-28, lap, caps, ana1, Scsalpha1, RnpS1, Ptpmeg, Hydr1, Dp,
CG3566, CG30389, CG18213, CG13623, CG10055, Bmcp, Abd-B, pros, MetRS, LysD, CG43107, CG17129, CG15084, odd, wde, vnd, tara, smid, nop5, mRpS6, mRpS21, l(3)04053, dpn, clu, ck,
Sxl, SMSr, Pdcd4, ND-B15, Dscam1, Droj2, CycA, Cip4, CG7369, CG44812, CG33679, CG10561, CG10151, sad, mthl5, Pepck1, CG45087, dan, His1:CG33864, His1:CG33849, His1:CG33846, His1:CG33843, His1:CG33840, His1:CG33837, His1:CG33801,
insc, Pde8, Fer2LCH, Fer1HCH, Ent1, Diap1, CG17264, CG17224, CG12054, uzip, croc, Prx6b, lncRNA:CR43337, tsh, pdgy, pAbp, mub, mav, hrg, bbx, Vdup1, Rnf146, Mpp6, Mhcl, E2f2,
Dup99B, Dmtn, Cf2, Capr, CG5888, CG33080, CG3008, CG1888, AANATL2, Sema5c, CTCF, yellow-g, Vha68-1, Ubi-p63E, Septin4, CG9815, CG5910, CG13063, CG13043, CG11601, seq, fwd, Kdm4B, CG17724, PPP4R2r,
CG2887, Doa, CG3687, wnd, ssp2, slam, sif, pigs, mof, mei-P26, klar, emp, arm, XNP, Tao, Sik3, Samuel, RpS8, RhoGAPp190, Nxf3, Naa30B, Moe, Meics, LPCAT, Hey,
E2f1, Dbx, CtsB, CG7900, CG7029, CG5116, CG46320, CG44569, CG44433, CG43051, CG42855, CG42488, CG3829, CG33262, CG31710, CG15514, amrt, CG10600, pnt, gsb-n, fne, CG42851, vari, scra, Rho1,
PsGEF, Cyp4g1, CG32816, CG1360, bowl, sbb, CG42740, CG2217, CG14502, Polr1D, kirre, lbe, Hr3, CG43711, CG12912, thoc7, tey, scyl, prage, mdy, l(2)05287, endos, beat-VI, Tom, Tab2,
Su(var)2-10, Src64B, Sfp60F, RpS28-like, RpS15Ab, Nup153, Mpc1, Lsm10, Fcp1, Dis3l2, CG9784, CG9257, CG6650, CG42674, CG42613, CG3511, CG15382, CG14811, jigr1, CG10274, nkd, gro, Bacc, CG31522

Factor: Kr (Kruppel)
